# negative regulation of plasmacytoid dendritic cell cytokine production

Organism: Rattus norvegicus
Source: Gene Ontology annotations
Aspect: biological process
Evidence codes: ISO sequence orthology; ISS sequence or structural similarity

Any process that stops, prevents, or reduces the frequency, rate, or extent of plasmacytoid dendritic cell cytokine production.

Genes annotated directly (1):
- Bst2 (bone marrow stromal cell antigen 2): involved in, ISS; ISO

Identifier: GO:0002737
Synonyms: down regulation of plasmacytoid dendritic cell cytokine production; down-regulation of plasmacytoid dendritic cell cytokine production; downregulation of plasmacytoid dendritic cell cytokine production
Parent terms: is a negative regulation of dendritic cell cytokine production; is a regulation of plasmacytoid dendritic cell cytokine production
Regulates: negatively regulates plasmacytoid dendritic cell cytokine production
